Category: Signaling: hippo
Species: Caenorhabditis elegans
Database: WormCat

Genes (5):
- ftt-2 (14-3-3 domain-containing protein;14-3-3-like protein 2)
- mob-1 (Mob1/phocein)
- mob-2 (Mps One Binder (Mats/MOB1) homolog;Mps one binder kinase activator-like 2)
- mob-3 (MOB kinase activator-like 3)
- yap-1 (Yes-associated protein homolog 1)
